Gene set: GOBP_CHEMICAL_SYNAPTIC_TRANSMISSION_POSTSYNAPTIC
Species: Homo sapiens
Database: MSigDB 2026.2.Hs, GO biological process
Description: chemical synaptic transmission, postsynaptic
Exact source: GO:0099565

Members (106):
RIMS2, SLC17A7, CHRNG, SLC8A2, TMEM108, CHRNA4, ELOVL4, ABAT, NRXN1, GRIN2C, GRIK2, MEF2C, CUX2, NLGN1, NTSR1, CHRNB4, PRKN, CHRNB2, PRKCZ, PTEN, GRM5, SSH1, CHRNA3, NLGN4X, MAPK8IP2,
NLGN2, P2RX3, PTK2B, ADORA2A, TMEM25, GRIA1, NOTCH1, NPAS4, SHANK1, DLG4, MPP2, SLC29A1, EEA1, P2RX1, P2RX2, GRIN2A, ADRB2, CHRNE, SHANK3, AKT1, MIR30B, NLGN3, GLRB, CHRNB1, CHRNA2,
PRKAR1B, LRRK2, NPFF, GLRA2, RELN, STX1B, DRD2, P2RX4, RAB3GAP1, CHRNA6, P2RX5, GRID2, MET, P2RX7, CHRFAM7A, CHRND, DVL1, GRIN1, SYT1, CHRNA7, CHRNA1, ADORA1, CHRNA5, TBC1D24, GRIN2D,
BEGAIN, HCRT, INSYN2A, GSK3B, INSYN1, CBLN1, BAIAP2, SLC1A7, CHRNA9, PNOC, GLRA3, CHRNB3, RIMS1, UNC13B, MTMR2, ZMYND8, EIF4A3, GABRB3, P2RX6, ARRB2, DRD4, TRPV1, GSK3A, APP, STX1A,
RGS4, WNT7A, SLC8A3, CHRNA10, GLRA1, GRIN2B
